PMC5744151 F2
Homo sapiens, Enrichr library PFOCR Pathways 2023

Study: PMC5744151
Set type: genes read from a pathway figure of a published paper
Resource: https://pfocr.wikipathways.org/

Genes (18):
RIN2, ISG15, RNASEL, TRIM56, ISG20, TRIM32, B4GALNT2, IFITM3, PKP2, DDX21, TRIM22, MOV10, BST2, ZMPSTE24, TM9SF2, IFITM2, MX1, OAS3
